Relations of Homo sapiens CDC27 in MSigDB transcription factor motif sets, through Pathway Commons

CDC27 has its expression controlled by GATA1; GATA2; HMGA1; MEF2A; MYB; PAX5; SOX9; VDR.